Therapeutic Target Database, clinical trial target

Drugs by highest clinical status
Phase 2: BCX-3408 (inhibitor); 2'3'-Dideoxyinosine (inhibitor)
Phase 1/2: Forodesine (inhibitor)
Phase 1: Peldesine (inhibitor); Guanosine (inhibitor)
Discontinued in Phase 1: CI-972 (inhibitor)
Investigative: 8-Iodo-Guanine (inhibitor); 8-Azaguanine (inhibitor); Hypoxanthine (inhibitor); MT-Immucillin-H (inhibitor); Ribose-1-Phosphate (inhibitor); 2-Hydroxymethyl-Pyrrolidine-3,4-Diol (inhibitor); (+/-)-5'-deoxy-4'-fluoro-5'-methylthio-DADMe-ImmH (inhibitor); 9-(5,5-Difluoro-5-Phosphonopentyl)Guanine (inhibitor); DADMe-ImmG (inhibitor); GUANOSINE-2',3'-O-ETHYLIDENEPHOSPHONATE (inhibitor); Immucillin-G (inhibitor); Aza-C-nucleosides (inhibitor); 3-((2-Pyrrolidine-1-yl)-ethyl)uracil (inhibitor); 5'-Methylthio-ImmH (inhibitor); 9-DEAZAINOSINE-2',3'-O-ETHYLIDENEPHOSPHONATE (inhibitor); 8-aminoguanosine (inhibitor); 9-Deazainosine (inhibitor); 3-Deoxyguanosine (inhibitor); 8-aza-DADMe-ImmH (inhibitor); GUANOSINE-2',3'-O-METHYLIDENEPHOSPHONATE (inhibitor); 9-Deazahypoxanthine (inhibitor); 5'-phenylthio-ImmH (inhibitor); 8-AMINOGUANINE (inhibitor); 5'-methylthio-immucillin-H (inhibitor); 5'-deoxy-4'-hydroxy-5'-methylthio-DADMe-ImmH (inhibitor); 8-amino-9-benzylguanine (inhibitor); 7-tert-butyl-2, 3-dihydro-3, 3-dimethyl substituted dihydrofuran 30 (DHDMBF30) (inhibitor)

Function: The purine nucleoside phosphorylases catalyze the phosphorolytic breakdown of the N-glycosidic bond in the beta- (deoxy)ribonucleoside molecules, with the formation of the corresponding free purine bases and pentose-1-phosphate.
EC number: EC 2.4.2.1
Class: Pentosyltransferase
Synonyms: PNP; Inosine phosphorylase
Gene: PNP
Target: Purine nucleoside phosphorylase (PNP)
